regulation of skeletal muscle tissue development
Danio rerio, Gene Ontology annotations

Any process that modulates the frequency, rate or extent of skeletal muscle tissue development.

Identifier: GO:0048641
Parent terms: is a regulation of striated muscle tissue development
Regulates: regulates skeletal muscle tissue development
Child terms with annotated genes: negative regulation of skeletal muscle tissue development (1); positive regulation of skeletal muscle tissue development (2)
Aspect: biological process
Evidence codes: IGI genetic interaction; IMP mutant phenotype

Genes annotated directly (2):
- ripply1 (ripply transcriptional repressor 1): acts upstream of or within, IMP PMID:25725067
- tbx6 (T-box transcription factor 6): acts upstream of or within, IGI with ZFIN:ZDB-GENO-160517-1 PMID:25725067; IGI with ZFIN:ZDB-GENO-160517-2 PMID:25725067

Further genes annotated to more specific terms (3):
mstnb, myf6, myod1
